DMRTA2 (DMRT like family A2)
Homo sapiens, ChEA3 tissue library, circulatory

Content: genes co-expressed with the factor in samples of this tissue

Co-expressed genes (300):
AL133247.3, CTC-360J11.5, RP11-74M13.6, RP11-508N22.11, OR52B4, HCG4P8, TOMM20P3, TAC3, PNCK, MTND3P16, NPY4R, ZNF736P7Y, OR7E136P, WFDC6, RP5-965K10.3, TRDV3, GBA3, FAM228A, TAAR1, YAP1P2, RP3-339A18.3, RP11-1036E20.7, FOXI1, ISM2, HAS3,
LRRC72, NPY4R2, SLC7A4, RP11-566K19.11, BAMBI, AC087499.9, RP11-495P10.9, METTL24, RP11-7G12.2, AC090018.1, NIPA1, MYOZ1, RP11-652G5.2, KRTAP5-5, TEX26, RP5-884C9.3, OR5E1P, RP11-89C3.2, RP11-1J4.1, RP11-54P19.1, CTAGE1, FAM90A11, SH3RF2, HEPHL1, OR7E125P,
ANO3, USP40, HACD2, KIRREL3, TFAP2A, DLGAP1, HEG1, ICAM5, FGF11, AC008173.1, OR2AO1P, EXTL1, TNFRSF8, P2RY6, OR7E46P, CCDC42, ZNF883, RP11-672F9.1, MRPS36P2, SEL1L2, ARNT2, OXTR, KRABD1, PPP4R4, OR51B4,
RP11-84O12.3, LTF, TRIM29, MTCO2P16, TP53TG3D, RNF212, LGALS3BP, IGFL3, IL6, OR7E157P, WFDC13, ASB5, ASS1, ELOVL3, SEZ6L2, LLNLR-285B5.1, DIPK1A, PRKD1, DUX4L32, TCEA1P1, A4GNT, RP11-301M17.1, RP5-981L23.2, PCDHGA2, RP11-204M4.1,
RP11-561N12.6, PARP4P3, OR5P2, RP11-313H3.1, ORMDL3, ARHGEF25, IGFBP3, RAB33A, HCG4P7, RP11-561N12.5, HTR2A, UQCRHP2, SCML2P2, LHFPL1, LYNX1, PRUNE2, C1QTNF1, PROK1, RECK, ASPHD1, MYH10, MZT1P2, CYB561A3, ADORA2BP1, TIMP3,
HPD, RP11-578F21.10, SIGLEC31P, UST, GATA6, CD200, GAS2L2, HAO1, FAM25C, MAGEA12, GSTM5, STBD1, B4GALT1, SAA2-SAA4, RP11-29H23.7, MYOC, STC2, RP11-535N6.2, SUPT20HL2, RXFP1, SYNC, ALDH1B1, RP11-395L14.13, USP17L1, LMOD1,
CALY, APOC3, ANKRD62P1, CEMIP, GSTM4, ACTA2, ADAM21, KRT18P67, MIOXP1, DEFB108B, YWHAQP7, ADAM21P1, MTCO3P16, RPL23AP84, VTN, RFTN1, POFUT2, SLC13A3, VEGFC, COL1A1, TAGLN, RP11-548K12.4, COL16A1, OOEP, MAGEA1,
LMO4, HGD, MROH2A, CYP2G1P, HSD17B6, OR5AC4P, AC244489.1, LMO7, F3, XG, ZDHHC9, CICP24, ZNF444P1, ARSB, H3-4, HPS5, CD14, GAS6, PTGIS, RUSC2, SLC2A10, RP11-144G6.13, CNN1, GPRC5B, TAS2R1,
TRIM16L, SLC2A9, TM6SF2, AC119403.1, TMEM190, ZNF37CP, FETUB, GGT7, C1orf198, ZNF603P, GOLGA2P1, DDAH1, TSPAN8, GBE1, BP-2171C21.6, OR7E102P, PGRMC2, MFGE8, PARD3B, EXT2, KCTD11, OCRL, C11orf40, CA12, HAPLN4,
TNS3, CDKN1A, RP11-157L3.6, NPIPA8, SRD5A2, SV2A, RP1-139D8.6, EPHB3, AVEN, DEFB109B, RP11-746M1.2, KCTD16, LIMA1, TP53I11, CPXM2, RP11-344E13.1, SLC16A2, EDIL3, AC009237.2, RPS26P49, SOCS5P5, TNFRSF11B, HEPH, DAB2, LGR5,
SLC15A5, DUSP8P2, ICAM1, MEIS3P1, CNTNAP1, PNMA3, MATCAP2, RP11-157E21.3, SIDT2, GS1-259H13.13, FBLN5, ZFPM2, TGM1, RIMS4, CYB5R1, FABP6, SOWAHD, MTND5P31, LMO7DN, RP5-1142J19.2, RP11-1212A22.4, NCOA7, RP4-798A17.5, AC096664.2, RTL3,
INSL5, HHIPL1, TMED10P2, AC024937.6, LLNLF-191C12.1, FEZ1, SNRPCP13, MTND6P21, SCG5, CTIF, RNLS, CSF1, SOST, EPPK1, CSMD2, MAPRE3, SERPINE2, RERGL, MEX3B, SSH1, GPR176, AGA, SAMTOR, RBMY1A3P, GCK
